Organism: Homo sapiens
Source: Harmonizome dataset Rummagene Transcription Factor Associations 2026
Set type: transcription factor
Association: gene-transcription factor associations from automated text-mining of biomedical literature
Measurement: association by text-mining

Genes (45):
EML3, SNRNP70, PILRA, SH2D1A, FBXO9, AACS, TASOR, SGCB, SF3A2, B9D2, ANK1, PPP1CB, HLA-G, CNGB1, UGDH, PAFAH1B3, SFN, CDT1, KIF22, AMD1, FOXD3, SYT11, RUNX3, BTN2A2, FERMT2,
RHOH, SMAD3, EFHC2, UEVLD, VPS4B, HLA-DOA, FADD, BRINP1, PKNOX1, TAT, SZT2, SCN3B, SLAMF8, RABGAP1L, CCDC144A, PRRC2B, MEAK7, VWA8, LRRTM2, OSBPL11

Set: PMC11732233-mmc1.pdf-368-ATMIN_ATMIN
Study: PMC11732233
